PIM2 (Pim-2 proto-oncogene, serine/threonine kinase)
Homo sapiens, PTMsigDB

Category: kinase substrate sites from in vitro kinase-to-phosphosite screens

Substrates and sites (24):
- BCL9 (BCL9 transcription coactivator): S102
- CDK12 (cyclin dependent kinase 12): S1053
- CHMP7 (charged multivesicular body protein 7): T408
- CKB (creatine kinase B): S128; T322
- CNOT2 (CCR4-NOT transcription complex subunit 2): S242
- EIF4A1 (eukaryotic translation initiation factor 4A1): S300
- FAF1 (Fas associated factor 1): S582
- FASN (fatty acid synthase): S1997
- FLNA (filamin A): S1301
- FXR2 (FMR1 autosomal homolog 2): S603
- GTF2F1 (general transcription factor IIF subunit 1): T156
- HNRNPA2B1 (heterogeneous nuclear ribonucleoprotein A2/B1): S344
- HNRNPK (heterogeneous nuclear ribonucleoprotein K): S393; S396
- IFI27L1 (interferon alpha inducible protein 27 like 1): S5
- MKI67 (marker of proliferation Ki-67): S296; S299
- NAP1L4 (nucleosome assembly protein 1 like 4): T111
- NDRG1 (N-myc downstream regulated 1): S251
- PDE3A (phosphodiesterase 3A): S292
- PRRC2B (proline rich coiled-coil 2B): S1132
- RECQL4 (RecQ like helicase 4): S27
- SPAG9 (sperm associated antigen 9): S183
- TRIM28 (tripartite motif containing 28): S471
- UBE4B (ubiquitination factor E4B): S23
- WDR26 (WD repeat domain 26): S123
